GO term: dGTPase activity
Species: Sus scrofa
Database: Gene Ontology annotations
Description: Catalysis of the reaction: dGTP + H2O = 2'-deoxyguanosine + 2 H+ + triphosphate.
Identifier: GO:0008832
Synonyms: deoxyguanosinetriphosphate triphosphohydrolase activity
Parent terms: is a triphosphoric monoester hydrolase activity
Aspect: molecular function
Evidence codes: IBA biological aspect of ancestor; IEA electronic annotation

Genes annotated directly (1):
- SAMHD1 (SAM and HD domain containing deoxynucleoside triphosphate triphosphohydrolase 1): enables, IBA; IEA
